Organism: Pseudomonas putida KT2440
Source: iModulonDB, dataset precise321
Method: independent component analysis of an RNA expression compendium
Expression variance explained: 0.81%

Member genes:
- PP_5496: conserved exported protein of unknown function
- PP_2023: Glutathione S-transferase family protein [Post-translational modification, protein turnover, and chaperones]
- PP_2647: Major facilitator family transporter [Amino acid transport and metabolism]
- PP_2827: Alcohol dehydrogenase, zinc-containing [Energy production and conversion]
- PP_3425: Efflux transporter RND family, MFP subunit [Cell wall/membrane/envelope biogenesis]
- mexF (PP_3426): Multidrug efflux RND transporter MexF [Defense mechanisms]
- oprN (PP_3427): Multidrug efflux RND outer membrane protein OprN [Cell wall/membrane/envelope biogenesis]
- PP_3519: putative Lipoprotein
- PP_3770: conserved protein of unknown function
- PP_4858: conserved exported protein of unknown function [Cell motility]

iModulon: Exporters iModulon
Function: FleQ related exporters, aldehyde stress
Category: Stress
